Human adenovirus 41: curated Gene Ontology annotations
Source: UniProt-GOA
Evidence codes: IPI physical interaction; ISS sequence or structural similarity

symbiont-mediated perturbation of host ubiquitin-like protein modification (biological process, GO:0039648)
- P10546 (E1B 55 kDa protein): involved in, ISS

viral DNA genome replication (biological process, GO:0039693)
- DBP (DNA-binding protein): involved in, ISS

viral DNA strand displacement replication (biological process, GO:0039687)
- DBP: involved in, ISS

viral translational shunt (biological process, GO:0039704)
- L4 (Shutoff protein): involved in, ISS

host cell cytoplasm (cellular component, GO:0030430)
- P10546: located in, ISS; is active in, ISS

host cell nucleus (cellular component, GO:0042025)
- P10542 (Early E1A protein): located in, ISS
- DBP: located in, ISS
- L4: located in, ISS
- P10546: located in, ISS

viral capsid (cellular component, GO:0019028)
- DBP: located in, ISS

DNA binding (molecular function, GO:0003677)
- DBP: enables, ISS

protein binding (molecular function, GO:0005515)
- P10542: enables, IPI with UniProtKB:P62195 PMID:9927201

ubiquitin-like ligase-substrate adaptor activity (molecular function, GO:1990756)
- P10546: enables, ISS
